Organism: Pseudomonas aeruginosa PAO1
Source: Gene Ontology annotations
Aspect: molecular function
Evidence codes: IBA biological aspect of ancestor; IDA direct assay; IEA electronic annotation

Genes annotated directly (4):
- gyrA (DNA gyrase subunit A): contributes to, IBA | enables, IEA
- gyrB (DNA gyrase subunit B): enables, IEA; IBA
- parC (DNA topoisomerase IV subunit A): enables, IDA PMID:10049263; IEA
- parE (DNA topoisomerase IV subunit B): enables, IDA PMID:10049263; IEA; IBA

GO term: DNA topoisomerase type II (double strand cut, ATP-hydrolyzing) activity
Catalysis of a DNA topological transformation by transiently cleaving a pair of complementary DNA strands to form a gate through which a second double-stranded DNA segment is passed, after which the severed strands in the first DNA segment are rejoined, driven by ATP hydrolysis. The enzyme changes the linking number in multiples of 2.
Identifier: GO:0003918
Synonyms: DNA topoisomerase type II activity
Parent terms: is a DNA topoisomerase activity; is a ATP-dependent activity, acting on DNA
Child terms with annotated genes: DNA negative supercoiling activity (1)
